# breast disease

Organism: Homo sapiens
Source: Rat Genome Database disease ontology annotations
Further genes annotated only to more specific terms: 7847
Evidence codes: EXP inferred from experiment

A disease of anatomical entity that is located in the breast.

Genes annotated directly (1):
- TP63 (tumor protein p63): EXP from CTD PMID:11462173

Identifier: DOID:3463
Synonyms: breast diseases; endocrine breast disease; endocrine breast diseases
Parent terms: is a skin disease
Child terms with annotated genes: ulnar-mammary syndrome (1); mastitis (5); gynecomastia (23); Amastia (3); Lactation Disorders (1); Breast Neoplasms (7840)
